Pancreatic stellate cells
Mus musculus, PanglaoDB

Organ: Pancreas
Germ layer: Endoderm

Canonical markers (19):
Col1a1, Col1a2, Col3a1, Col4a1, Col6a1, Col6a2, Col6a3, Fn1, Inhba, Mgp, Mmp11, Pdgfra, Rgs5, Sfrp2, Sparc, Tgfb1, Thy1, Timp3, Tnfaip6

Other markers (10):
- Ccn2 (cellular communication network factor 2)
- Coxfa4l2 (cytochrome c oxidase associated subunit FA4L2)
- Cygb (cytoglobin)
- DYNLT1
- Gem (GTP binding protein overexpressed in skeletal muscle)
- Krt10 (keratin 10)
- Mmp14 (matrix metallopeptidase 14 (membrane-inserted))
- Pdgfrb (platelet derived growth factor receptor, beta polypeptide)
- Spon2 (spondin 2, extracellular matrix protein)
- Timp1 (tissue inhibitor of metalloproteinase 1)
